positive regulation of actin filament bundle assembly (GO:0032233)
Rattus norvegicus, miEAA, GO Annotations indirect mature

microRNAs (1):
- rno-miR-134-5p
